GO0006417 regulation of translation
Rattus norvegicus, miEAA, miRWalk GO mature

microRNAs (3):
rno-miR-206-3p, rno-miR-1-3p, rno-miR-320-3p
